Organism: Homo sapiens
Source: Enrichr library Rare Diseases AutoRIF ARCHS4 Predictions
Set type: genes associated with a disease
Resource: https://amp.pharm.mssm.edu/geneshot/

Genes (200):
GPATCH4 GINS1 RSL1D1 RAD51AP1 PHB1 CENPU ILF2 TSR1 PKMYT1 TACC3 ABCE1 NAA50 URB2 CDC45 GMNN ESPL1 MAD2L1 MCM4 NOP58 RFC3 RCC1 RAD51 CDC25A RFC5 NUP205
MRPL37 ATIC PDCD11 RRM2 SPAG5 DDIAS UHRF1 NCAPD2 RRM1 ATAD5 SIVA1 PSMG1 KIF22 NUP153 POLR3G AK2 XRCC6 SERBP1 TIMCC POLD1 RRP1B MCM7 SRSF1 FEN1 CCNA2
TYMS SSRP1 SKP2 KIF2C SF3A3 SUPT16H SLBP BUB1 SNRPB DHFR NOP2 CCNB1 RANBP1 MCM5 TK1 MCM2 GINS2 BLM SNRPA HEATR1 WDR43 WDR4 CKS1B EXO1 NPM1
NOP16 CDCA7 SNX5 DDX21 AURKB MSH2 TMPO PFAS CDCA2 HNRNPF ARHGAP11A FASTKD4 ADSL SHMT1 SKA3 DNAJC9 G3BP1 PAICS SHCBP1 SAE1 KIF20B RNASEH2A GART ORC1 FANCI
DSCC1 RAD54L PRMT5 SYNCRIP LDHB NCAPD3 RFWD3 TTF2 CDC123 CCT7 SNRNP40 PRMT1 NDC1 TOPBP1 RFC2 NCAPG TFAM RFC4 IMPDH2 DDX39A WDHD1 MIS18A NOP14 UNG BRCA2
NME1 NUP210 FBXO5 PLK4 PCNA SRSF7 PA2G4 PLK1 HJURP AHCY KIF23 TICRR MTHFD1 CDC20 NASP HNRNPC CCT5 CHAF1A CAD VRK1 TCOF1 CCT3 E2F1 MCM3 L1TD1
MCM10 POLA2 SRSF2 NOLC1 CCT8 CTPS1 MRPL11 NCAPG2 FANCD2 BUB1B CDCA7L RCC2 PHB2 POLA1 GRWD1 NCAPH RPL29 XRCC5 PPAT APEX1 TPX2 MYBL2 BMS1 PPAN RAD18
POC1A HMGB2 HELLS PARP1 CHEK1 HSPD1 CDC6 ANAPC1 DKC1 MGME1 HASPIN CENPN DTL RAN ZWINT C1QBP CCNF CCT4 DNMT1 CDCA5 TAF4B CLSPN LIG1 CCT6A CSE1L

Gene list: Hoyeraal Hreidarsson syndrome
